Gene set: Pruritus
Species: Homo sapiens
Database: Harmonizome dataset DisGeNET Gene-Phenotype Associations
Description: Pruritus is an itch or a sensation that makes a person want to scratch. This term refers to an abnormally increased disposition to experience pruritus. (Human Phenotype Ontology, HP_0000989)
Link: https://www.disgenet.org/browser/0/1/0/C0033774
Set type: phenotype
Association: gene-phenotype associations curated from genetic association studies
Measurement: genetic association by data aggregation from genome-wide association and other genetic association studies

Genes (106):
ABCA12 ABCB11 ABCB4 ABCC6 ADA ALOX12B ALOXE3 AQP5 ATP2A2 ATP7B ATP8B1 ATXN2 BAAT CARD14 CCDC47 CD28 CDSN CERS3 CHD7 CLEC7A COL7A1 CTLA4 CYP4F22 CYP7B1 DCDC2
DCLRE1C DNASE1L3 DSG4 ENPP1 EPHX1 EPOR F2RL1 FDPS FECH FH FLG2 FLI1 GPC1 GPNMB GPR35 GSN HLA-DRA HRH1 HRH4 HSD3B7 IL12A IL12RB1 IL17F IL17RA IL17RC
IL2RG IL31RA IL7R IRF5 JAK2 KIT LBR LIG4 LIPA LIPN MC1R MMEL1 MMP1 MPL MST1 MVD MVK MYO5B NIPAL4 NLRC4 NLRP3 NRAS OPRM1 OSMR PDGFRA
PEPD PKP1 PMVK PNPLA1 POU2AF1 PTPN3 RAG1 RAG2 SCN10A SCN11A SCN9A SDR9C7 SH2B3 SLC17A9 SPIB STAT3 STX3 SULT2B1 TAC1 TCF4 TET2 TGM1 THPO TJP2 TNFRSF1B
TNFSF15 TNPO3 TPSAB1 TRAF3IP2 TRPV3 ZNF341
